Gene set: PMC12486367-Supplementary_Data2.pdf-263-ZNF460_ZNF460
Species: Homo sapiens
Database: Harmonizome dataset Rummagene Transcription Factor Associations 2026
Study: PMC12486367
Set type: transcription factor
Association: gene-transcription factor associations from automated text-mining of biomedical literature
Measurement: association by text-mining

Genes (56):
- ARHGEF5 (Rho guanine nucleotide exchange factor 5)
- ARPIN (actin related protein 2/3 complex inhibitor)
- B3GALT6 (beta-1,3-galactosyltransferase 6)
- BIN1 (bridging integrator 1)
- CAMKK1 (calcium/calmodulin dependent protein kinase kinase 1)
- CBY1 (chibby 1, beta catenin antagonist)
- CCDC88A (coiled-coil and HOOK domain protein 88A)
- COX4I2 (cytochrome c oxidase subunit 4I2)
- CTDSP1 (CTD small phosphatase 1)
- DBI (diazepam binding inhibitor, acyl-CoA binding protein)
- DPP7 (dipeptidyl peptidase 7)
- EARS2 (glutamyl-tRNA synthetase 2, mitochondrial)
- EIF4EBP3 (eukaryotic translation initiation factor 4E binding protein 3)
- ETHE1 (ETHE1 persulfide dioxygenase)
- ETNK1 (ethanolamine kinase 1)
- GEMIN5 (gem nuclear organelle associated protein 5)
- HEATR3 (HEAT repeat containing 3)
- HTRA1 (HtrA serine peptidase 1)
- IQSEC1 (IQ motif and Sec7 domain ArfGEF 1)
- KLHDC8B (kelch domain containing 8B)
- LRP4 (LDL receptor related protein 4)
- LRRFIP2 (LRR binding FLII interacting protein 2)
- MID1IP1 (MID1 interacting protein 1)
- MMP28 (matrix metallopeptidase 28)
- MST1R (macrophage stimulating 1 receptor)
- MTERF4 (mitochondrial transcription termination factor 4)
- MTFR1L (mitochondrial fission regulator 1 like)
- NCOA1 (nuclear receptor coactivator 1)
- NDUFAB1 (NADH:ubiquinone oxidoreductase subunit AB1)
- NEK7 (NIMA related kinase 7)
- NIPSNAP1 (nipsnap homolog 1)
- NPC1 (NPC intracellular cholesterol transporter 1)
- PCSK9 (proprotein convertase subtilisin/kexin type 9)
- PIK3R3 (phosphoinositide-3-kinase regulatory subunit 3)
- PRICKLE1 (prickle planar cell polarity protein 1)
- PRICKLE4 (prickle planar cell polarity protein 4)
- RBFA (ribosome binding factor A)
- RGMB (repulsive guidance molecule BMP co-receptor b)
- RIPOR1 (RHO family interacting cell polarization regulator 1)
- RNASE4 (ribonuclease A family member 4)
- ROBO4 (roundabout guidance receptor 4)
- RTCB (RNA 2',3'-cyclic phosphate and 5'-OH ligase)
- SARM1 (sterile alpha and TIR motif containing 1)
- SCAP (SREBF chaperone)
- SCARB1 (scavenger receptor class B member 1)
- SHF (Src homology 2 domain containing F)
- SLC8A1 (solute carrier family 8 member A1)
- STAT6 (signal transducer and activator of transcription 6)
- TBL3 (transducin beta like 3)
- TSLIG3B (tRNA splicing ligase complex subunit 3B)
- TUSC3 (tumor suppressor candidate 3)
- UGGT1 (UDP-glucose glycoprotein glucosyltransferase 1)
- VWA2 (von Willebrand factor A domain containing 2)
- ZKSCAN3 (zinc finger with KRAB and SCAN domains 3)
- ZNF672 (zinc finger protein 672)
- ZNF777 (zinc finger protein 777)
